Signature: Leukemia_Wilson06_50genes_SigDifferentialClusterE
Species: Homo sapiens
Database: GeneSigDB
Description: Table S1.5. Genes with significant differential expression patterns between the VxInsight cluster E and the rest of the cases
Tissue: Leukemia
Study organism: Human
Platform: affy_HG-U95Av2
Source paper: PMID 16597596, TableS1-51

Genes (50):
DPM1, CD46, BBLN, KCNAB2, CHUK, MPST, MAST4, SCAP, PICALM, DFFA, EIF3G, TOMM34, HSF1, RP11-446E9.1, NUMA1, ZNF428, ARAF, PTOV1, GANAB, MED12, SPN, MPG, CIZ1, BAG6, ARL6IP1,
CAPN1, URM1, CSNK1E, ACTN4, STK11, COPB1, PTPA, CLCN7, IRF3, UBTF, DRAP1, NDUFB7, RP11-368J21.2, HMG20B, NFIC, GNL1, VARS1, ATXN2L, LARP1, ICAM2, MDK, CABIN1, KDELR1, PRKCSH, STXBP3
